Organism: Homo sapiens
Source: Harmonizome dataset PFOCR Pathway Figure Associations 2024
Set type: pathway
Association: protein-pathway associations extracted from figures in published literature
Measurement: association by literature curation

Genes (20):
IRF2 CCL3 IL1B TAP1 NLRP12 PSMB9 NLRC4 BOLA1 CCL17 MB TAP2 IL13RA1 NLRP3 NGF APP EPO NOD2 RB1 TLR9 BMF

Gene list: PMC2874322__F4
An Update on the Genetics of Atopic Dermatitis: Scratching the Surface in 2009 (Pathway Figure Optical Character Recognition, )
Study: PMC2874322
Link: https://pfocr.wikipathways.org/figures/PMC2874322__F4.html
